GENTAMICIN
Homo sapiens, Harmonizome dataset DGIdb Drug Targets 2026

Link: https://dgidb.org/results?searchType=drug&searchTerms=GENTAMICIN
Set type: drug
Association: protein-drug associations by data aggregation and curation
Measurement: association by data aggregation

Genes (17):
SDHB, HEXB, CALR, GDNF, CD44, TRPV5, SPP1, PLA2G2A, SLC2A1, GGT1, IL17A, ANPEP, TGM2, VEGFA, IL2, TNF, BDNF
